# aryl-aldehyde oxidase activity

Organism: Bos taurus
Source: Gene Ontology annotations
Aspect: molecular function
Evidence codes: IEA electronic annotation

Catalysis of the reaction: an aromatic aldehyde + O2 + H2O = an aromatic carboxylate + H2O2 + H+.

Genes annotated directly (1):
- AOX1 (aldehyde oxidase 1): enables, IEA

Identifier: GO:0018488
Parent terms: is a aldehyde oxidase activity
